Disease: developmental and epileptic encephalopathy 63
Species: Caenorhabditis elegans
Database: Alliance of Genome Resources disease annotations
Description: A developmental and epileptic encephalopathy characterized by onset in the first months to years of life of refractory infantile spasms and myoclonic seizures and evere to profound developmental delay that has material basis in homozygous or compound heterozygous mutation in the CPLX1 gene on chromosome 4p16.
Identifier: DOID:0080426
Synonyms: CPLX1-RELATED CONDITION; DEE63; early infantile epileptic encephalopathy 63; EIEE63
Parent terms: is a early infantile epileptic encephalopathy; is a autosomal recessive disease; is a developmental and epileptic encephalopathy
Evidence codes: IEA electronic annotation

Associated genes (1):
- cpx-1 (Putative complexin-1): implicated via orthology, IEA based on CPLX1 (Hsa)
